glycine import into mitochondrion (GO:1904983)
Homo sapiens, miEAA, GO Annotations indirect mature

microRNAs (3):
- hsa-miR-92a-3p
- hsa-miR-16-5p
- hsa-miR-30c-5p
